Microphthalmia/Coloboma 13
Rattus norvegicus, Rat Genome Database disease ontology annotations

An autosomal recessive disorder characterized by variable ocular anomalies, even between eyes within the same patient. Caused by homozygous mutation in an enhancer for the IHH gene located within the NHEJ1 gene on chromosome 2q35.

Identifier: DOID:9009206
Synonyms: MCOPCB13
Parent terms: is a Isolated Microphthalmia with Coloboma
Evidence codes: ISO sequence orthology

Genes annotated directly (1):
- Nhej1 (nonhomologous end-joining factor 1): ISO from OMIM; ISO from ClinVar PMID:25741868
